response to misfolded protein
Canis lupus familiaris, Gene Ontology annotations

Any process that results in a change in state or activity of a cell or an organism (in terms of movement, secretion, enzyme production, gene expression, etc.) as a result of a misfolded protein stimulus.

Identifier: GO:0051788
Parent terms: is a response to topologically incorrect protein
Child terms with annotated genes: cellular response to misfolded protein (10)
Aspect: biological process
Evidence codes: IEA electronic annotation; ISS sequence or structural similarity

Genes annotated directly (3):
- F12 (coagulation factor XII): involved in, IEA
- HDAC6 (histone deacetylase 6): involved in, IEA
- CLU (clusterin): involved in, IEA; ISS

Further genes annotated to more specific terms (10):
- UBR5 (ubiquitin protein ligase E3 component n-recognin 5)
- DNAJB12 (DnaJ heat shock protein family (Hsp40) member B12)
- UFD1 (ubiquitin recognition factor in ER associated degradation 1)
- UBR4 (ubiquitin protein ligase E3 component n-recognin 4)
- DNAJB14 (DnaJ heat shock protein family (Hsp40) member B14)
- DNAJC18 (DnaJ heat shock protein family (Hsp40) member C18)
- KLHL15 (kelch like family member 15)
- VCP (valosin containing protein)
- STUB1 (STIP1 homology and U-box containing protein 1)
- CAV1 (caveolin 1)
